Experiment (factor, PMID, method, cell type, species): FOXA1 25329375 CHIPSEQ VCAP HUMAN
Species: Homo sapiens
Database: ChEA3, literature ChIP-seq library
Content: genes bound by the factor in one published ChIP-seq study

Putative targets (1820):
AAGAB, ABHD3, ABI1, ABI2, ABI3, ABLIM3, ACADS, ACRBP, ACSS1, ACTL6A, ACTR10, ACTR1A, ACTR1B, ACTR2, ACTR8, ACVR1B, ADA, ADAM18, ADAM33, ADAMTS20, ADAMTS4, ADAMTSL4, ADAT2, ADCY5, ADCY7,
ADD1, ADH6, ADIPOQ, ADPGK, ADRA1A, ADRB1, ADRB2, ADSS2, AFAP1L1, AFMID, AFP, AGER, AGFG1, AGGF1, AGO3, AGPAT3, AGR2, AHNAK, AIG1, AK2, AK5, AKAP11, AKAP7, AKNA, AKR1B15,
AKR7A2, AKR7A3, ALDH1A1, ALDH5A1, ALPI, ALPL, ALPP, AMELX, AMN1, AMZ1, ANGEL1, ANGPTL4, ANK3, ANKRD13C-DT, ANKRD22, ANKRD26, ANKRD33, ANKRD35, ANKRD42, ANKRD46, ANKRD53, ANKRD9, ANP32D, ANP32E, AP1B1,
AP1G1, AP2M1, API5, APLNR, APOBEC3B, APOC2, AQP1, AQP11, AQP6, AQP7, ARAP1, ARAP2, ARF2P, ARF3, ARF5, ARF6, ARFIP1, ARG2, ARGLU1, ARHGAP10, ARHGAP21, ARHGAP27, ARHGAP42, ARHGEF1, ARHGEF19,
ARHGEF3, ARK2C, ARL5B, ARMC2, ARMC7, ART3, ASAH2, ASAP2, ASB10, ASB14, ASB15, ASF1A, ASIP, ASL, ASTL, ASZ1, ATAD2B, ATAD5, ATF7, ATF7IP2, ATG12, ATG16L2, ATG3, ATG4C, ATG4D,
ATOX1, ATP10B, ATP12A, ATP1A3, ATP1A4, ATP2B4, ATP5PD, B3GALNT1, B3GAT1, B3GNT6, BACE1, BAIAP2L2, BARX1, BASP1, BATF, BAX, BAZ1A, BBOX1, BCAM, BCCIP, BCL2L1, BEND4, BEND6, BEST2, BEST4,
BFSP1, BICD1, BIRC2, BIVM, BLM, BLOC1S1, BLOC1S6, BLTP3B, BMP2K, BMS1P4, BNIPL, BOC, BOD1L2, BPIFB2, BPIFB6, BRD4, BRD9, BRF2, BRINP2, BTBD1, BTD, BTN2A3P, C1QL1, C1QTNF3, C1QTNF8,
C2CD4C, CA14, CA2, CABP2, CABP5, CABYR, CACNA1D, CACNB3, CACNG2, CACYBP, CADPS, CALB1, CALCOCO2, CALCRL, CALHM2, CALHM3, CALHM6, CALM3, CALML4, CALML5, CALR3, CAND1, CAP1, CAPN8, CAPN9,
CAPZB, CARMIL1, CARMIL3, CARNS1, CASP8, CASTOR3P, CATSPER1, CATSPER3, CAV2, CBLIF, CBX5, CBY1, CCDC110, CCDC144NL, CCDC149, CCDC17, CCDC3, CCDC33, CCDC59, CCDC81, CCDC83, CCDC85A, CCDC88C, CCL11, CCL26,
CCL7, CCN2, CCNI, CCR2, CCR3, CCR4, CCT6A2P, CD180, CD247, CD248, CD276, CD28, CD300E, CD37, CD40, CD44, CD79B, CD86, CDC23, CDC42SE1, CDC50CP, CDCA2, CDCA7, CDCP2, CDH12,
CDH19, CDH22, CDHR2, CDHR3, CDK5R2, CDKL4, CDKN2B-AS1, CDRT15P1, CEACAM18, CEBPZ, CELA1, CELA2B, CELF4, CEMIP2, CENPE, CEP120, CEP135, CES3, CETN1, CFAP184, CFAP57, CFAP58, CFAP73, CFHR2, CFLAR,
CGNL1, CGRRF1, CHAF1B, CHCHD3, CHCHD5, CHEK1, CHI3L2, CHML, CHMP3, CHRM5, CHRNA4, CHRNB4, CIB4, CIDEC, CKAP2, CKAP2L, CLC, CLCC1, CLDN1, CLDN20, CLDN22, CLEC1A, CLNK, CLUL1, CMPK1,
CMTM7, CNBP, CNIH3, CNMD, CNNM1, CNOT2, CNOT3, CNPY2, CNRIP1, CNTNAP4, COBL, COG7, COL10A1, COL16A1, COL27A1, COL28A1, COL6A3, COL6A4P2, COL7A1, COL8A1, COL9A1, COMTD1, COPS2, COPS6, COPS7A,
CORT, COX6A1, CP, CPM, CPO, CPQ, CREBL2, CRH, CRHR1, CRIM1, CRISP2, CRK, CRLF1, CRNN, CRTAC1, CRTAM, CRY1, CRYAA, CRYBG2, CSDC2, CSH2, CSN3, CSNK1A1P1, CSRNP1, CSRNP2,
CSRNP3, CST3, CST6, CT45A3, CT45A5, CT45A6, CTDSPL, CTNND2, CTRC, CTSG, CTTNBP2NL, CTXN3, CXCL1, CXCL5, CYB561A3, CYBRD1, CYGB, CYP1A2, CYP24A1, CYP27C1, CYP2A6, CYP2C8, CYP2U1, CYP3A4, CYP4B1,
CYP4F11, CYP4F3, CYP51A1, CYRIB, CYYR1, DACT1, DANCR, DAPL1, DAZAP2, DBN1, DBNDD2, DCAF11, DCAF7, DCD, DCSTAMP, DDC, DDN, DDOST, DDX17, DDX23, DDX47, DDX56, DEFB114, DEFB125, DEFB126,
DEFB127, DEFB128, DEFB134, DENND6A, DEPDC1, DGKI, DHFR, DHRS13, DHRS4, DHRS4L2, DHTKD1, DHX15, DHX36, DIO3OS, DIP2B, DIXDC1, DLEU2L, DLG2, DLGAP5, DLX1, DMKN, DMP1, DMRTA2, DMRTC2, DMTF1,
DMXL1, DNAH1, DNAH8, DNAJB3P, DNAJB4, DNAJC6, DNAJC9, DNHD1, DNMBP, DPEP3, DPF2, DPH1, DPP3, DRC2, DSC3, DSCAM, DSCR10, DSG4, DSPP, DST, DTD1, DTNB, DUOXA2, DUSP11, DUSP4,
DUSP5, DUSP5P1, DUSP6, DYNC1H1, DYNLL1, DYNLT5, DYRK1A, DYRK2, DZIP1, DZIP1L, ECE2, EDDM3B, EDEM3, EEF1A2, EFCAB5, EFR3B, EGFR, EGLN1, EGOT, EHF, EHHADH, EID2B, EIF3L, ELFN1, ELMO1,
ELMOD2, ELP1, EMC6, EML6, EN1, ENPP5, ENTPD6, EPB41L2, EPB41L4A, EPB41L5, EPB42, EPC1, EPHA8, EPS15L1, EPS8L3, ERGIC1, ERI3, ERICH6, ERLIN2, ERMAP, ERMP1, ESAM, ESR2, ESRRB, ESYT1,
ESYT2, ETHE1, ETV4, EVA1A, EXOC6, EXT2, F2RL3, FABP12, FABP4, FABP7, FAM13A, FAM13C, FAM149A, FAM167B, FAM169BP, FAM181B, FAM193A, FAM43A, FAM43B, FAM53A, FAM76B, FAM81B, FAM86C1P, FAM89A, FAM8A1,
FAN1, FANK1, FAR2P1, FASTKD3, FAT1, FAT3, FBLIM1, FBLL1, FBXL22, FBXL5, FBXO17, FBXO33, FBXO36, FBXO38, FBXO43, FBXO45, FBXO47, FBXO6, FCAR, FCF1, FCGR1A, FCGR2A, FEZF2, FFAR4, FGD4,
FGF23, FGL1, FHL2, FHL3, FIGNL1, FIGNL2, FJX1, FKBP11, FKTN, FLI1, FLRT3, FMO1, FNIP1, FOLR2, FOXD1, FOXK1, FOXRED2, FRAT1, FRMD4A, FSHR, FTO, FUBP1, FXYD6, G0S2, G3BP2,
GAB3, GABBR1, GALNT18, GAP43, GARIN1A, GAS2L3, GATB, GATC, GBE1, GBP6, GCH1, GCLC, GCSAM, GET1, GFM1, GFPT1, GFRA3, GFRAL, GGCT, GGCX, GH1, GIMAP1, GIP, GJC2, GLB1L3,
GLDC, GLIPR1L2, GLIS1, GLP1R, GMFB, GNB2, GNG10, GOLGA1, GOLGA6D, GOLT1B, GP5, GPATCH11, GPBP1, GPD1L, GPHN, GPR132, GPR17, GPR37L1, GPR78, GPRC5A, GPX6, GREB1L, GREM1, GRIK4, GRN,
GRWD1, GSTA2, GSTM2, GSTO2, GSTT1, GTF2H2C, GUCA1A, GUCY1A1, GUCY1B2, GUCY2C, GUCY2D, GUCY2EP, GUCY2GP, GUK1, H1-1, H2AC4, H2AJ, H2BC11, H2BC5, H3C13, H3C8, H4C8, HABP4, HACD3, HAND2-AS1,
HAVCR1, HDAC5, HEATR5A, HEATR6, HECW2, HESX1, HEXB, HGFAC, HIVEP3, HLA-DPA1, HMGB3P1, HNF1B, HNRNPLL, HNRNPU, HOOK2, HOXA4, HOXB8, HOXC4, HOXD1, HOXD13, HOXD3, HOXD8, HPGD, HPS4, HPX,
HS6ST3, HSCB, HSDL2, HSPA13, HSPA4, HSPA5, HSPA9, HSPB8, HTR1A, HTR3B, HYAL2, HYAL6P, HYDIN, HYLS1, IBTK, ICOS, ID2B, IDI1, IFFO2, IFI27, IFI27L2, IFI44L, IFITM3, IFNLR1, IFT80,
IFT81, IGF1, IGFBP1, IGFL1, IGFN1, IGSF11, IGSF9B, IL16, IL18RAP, IL1R2, IL36R, IL5RA, IMPA1, IMPG2, INA, ING5, INHBB, INSIG1, INTS1, INTS10, IQCB1, IQCH, IQGAP2, IQUB, IRF2BP2,
IRF6, IRS1, IRX5, ISL2, ISOC1, ITGA4, ITGA5, ITGB3, ITGB4, ITGB6, ITPKB, ITPR2, ITPRID1, ITPRIP, IVL, JAK2, KALRN, KANK4, KANSL1, KASH5, KBTBD6, KBTBD7, KCNA2, KCNC2, KCNH2,
KCNH6, KCNJ14, KCNK1, KCNK16, KCNK9, KCNN2, KCNRG, KCTD10, KCTD21, KDM1A, KDSR, KIAA0319, KIAA0586, KIDINS220, KIF1A, KIF2A, KIF5C, KIF7, KIFBP, KLC3, KLF1, KLF15, KLF17, KLF8, KLHL27,
KLK6, KLKB1, KLRC2, KLRC4, KLRD1, KMT2B, KMT5B, KNTC1, KPNA5, KRR1, KRT1, KRT10, KRT10-AS1, KRT25, KRT28, KRT3, KRT33A, KRT74, KRT78, KRT79, KRT8, KRT81, KRT83, KRT86, KRTAP20-3,
KTI12, LAIR2, LAMC1, LARP1, LARP4, LARS2, LCE2B, LCE3B, LCE3C, LCK, LCN1, LCN2, LDLRAD2, LEAP2, LEKR1, LEPROTL1, LETM2, LGALS9C, LGI1, LGI4, LHFPL2, LHX1, LHX3, LIMD1, LINC00111,
LINC00158, LINC00189, LINC03122, LIPI, LIPM, LIPT1, LIX1L, LLGL2, LMAN1, LMBRD1, LMNB2, LMX1B, LNPEP, LOX, LPAR3, LPAR5, LPIN1, LRR1, LRRC17, LRRC32, LRRC37A4P, LRRC40, LRRIQ4, LRRN4CL, LRRTM2,
LRRTM3, LSM4, LSR, LTA4H, LYG1, LYN, LYPLA2, LYZL2, LZTFL1, MACROH2A1, MAFF, MAGEA8, MAGOHB, MAL2, MAN1A2, MAN2B1, MAP1LC3A, MAP1S, MAP3K14, MAP3K21, MAP3K6, MAP3K9, MAPK8IP1, MAPKAP1, MARCO,
MBIP, MC4R, MC5R, MCOLN2, MCOLN3, MDFIC, MDH1, MDK, ME3, MEA1, MED21, MED24, MED6, MED9, MEGF6, METTL17, METTL27, METTL2A, MFHAS1, MGMT, MGP, MICU1, MIGA1, MIR1178, MIR1200,
MIR1228, MIR1231, MIR1258, MIR1284, MIR1293, MIR1296, MIR132, MIR133A2, MIR139, MIR144, MIR147A, MIR150, MIR196B, MIR2052, MIR2110, MIR214, MIR23B, MIR29B1, MIR30B, MIR30E, MIR320C2, MIR33B, MIR365B, MIR431, MIR491,
MIR515-1, MIR548F3, MIR559, MIR603, MIR609, MIR613, MIR618, MIR631, MIR760, MIR769, MIR92A1, MIR937, MKRN1, MKX, MLF1, MLH3, MLNR, MLPH, MME, MMRN1, MND1, MOCS3, MORN4, MOSPD1, MPO,
MRGPRD, MRGPRX2, MROH1, MRPL33, MRPL42P5, MRPS16, MS4A1, MSC, MSMO1, MST1L, MST1R, MSTO1, MT1X, MTARC2, MTBP, MTCH1, MTFMT, MTG2, MTMR11, MTX2, MUSK, MYBPC2, MYH15, MYH16, MYH7,
MYL12A, MYL5, MYL6, MYLK3, MYO10, MYO18A, MYO3B, MYOG, MYRIP, NAA15, NAA25, NAALADL1, NABP2, NADK, NADSYN1, NAE1, NAGK, NAPG, NAV1, NAV2, NBL1, NBPF10, NCOA2, NCOA7, NDC1,
NDUFA1, NDUFA5, NDUFA9, NDUFS8, NEIL2, NEMF, NFATC2, NFE2L1, NFIB, NFKBIE, NGF, NGFR, NID2, NIPAL4, NIPSNAP3A, NIPSNAP3B, NKX2-1, NKX3-1, NLRP9, NMD3, NME2P1, NMNAT3, NMS, NMT2, NNAT,
NNT, NOC3L, NOD1, NOL7, NOLC1, NOP58, NOX5, NPY1R, NR1H2, NR1H4, NR5A2, NRADDP, NRCAM, NRIP3, NRP2, NSRP1, NSUN5, NSUN6, NTN5, NTS, NUAK2, NUCB1, NUCKS1, NUDCD1, NUFIP2,
NUP107, NUP58, NUTM2F, NVL, NXPE2, NXPH4, NYX, OAS1, OASL, OAT, OCLN, ODF1, OGG1, OLFML1, OMA1, OPN1SW, OPN3, OPRK1, OR10G2, OR10R2, OR1F2P, OR1L4, OR1Q1, OR2A14, OR2A7,
OR2B3, OR2V2, OR3A3, OR4E2, OR4K2, OR4K5, OR4Q3, OR4X1, OR51D1, OR52I1, OR5A2, OR5H6, OR5K1, OR5K2, OR5M3, OR6C65, OR6C75, OR7E37P, OR8B8, OR8G5, OR8S1, OR8U8, ORM2, OS9, OSBPL9,
OTUD1, OVOL2, P2RY1, PADI4, PAICS, PALS1, PANX1, PAPOLG, PAPPA2, PAQR7, PATL1, PAX9, PCBP1, PCDH20, PCNAP1, PCNX3, PCOLCE2, PCSK2, PCTP, PCYT1A, PDE12, PDE3B, PDE8B, PDIA3, PDK1,
PDPN, PDRG1, PDZRN3, PERP, PEX14, PEX19, PEX2, PEX26, PEX3, PEX5L, PFDN1, PGA3, PGAP1, PGK2, PGLYRP3, PGM1, PGM2, PGPEP1L, PHEX, PHF1, PHLDB1, PHLDB2, PHLDB3, PHOX2B, PHYHD1,
PHYHIPL, PI15, PIAS3, PIGB, PIGM, PIGU, PIH1D2, PIK3C2A, PIP, PITX3, PKD2L1, PKNOX2, PLA2G2D, PLAA, PLAC4, PLAC8, PLCB2, PLCB4, PLEKHG3, PLPP1, PLPP3, PLXNA3, PLXNB3, PLXNC1, PMCH,
PMP2, PMPCA, PNMA8B, PNPO, PNPT1, PNRC1, POC1B, PODN, POLG, POLR3E, POMC, POMP, POMT1, POPDC3, POU2F1, POU5F2, POU6F2, PPARG, PPAT, PPCS, PPFIBP2, PPIAL4D, PPIL6, PPIP5K1, PPM1B,
PPM1H, PPM1N, PPME1, PPP1R12A, PPP1R15B, PPP2R5A, PPP2R5C, PPP2R5D, PPP2R5E, PPP3CB, PPP5C, PRDM9, PREP, PRINS, PRKACB, PRKAG3, PRKAR1A, PRKCI, PRKCZ, PRLH, PRLR, PRPF3, PRPSAP1, PRR7, PRSS23,
PSAT1, PSCA, PSEN2, PSG2, PSG3, PSMA1, PSMA6, PSMD1, PSMD12, PSME2, PSMG4, PSPH, PTBP3, PTCD3, PTGER4, PTGR1, PTGR3, PTN, PTPN12, PTPN13, PTPRC, PTPRF, PTPRN, PTPRVP, PTX3,
PTX4, PUM2, PYGL, PZP, QPRT, QSOX2, RAB11FIP4, RAB27B, RAB30, RAB5B, RAB6A, RACGAP1P1, RAD1, RAD17, RAD21, RAD21L1, RAE1, RAI2, RALGAPA2, RALY, RAMAC, RANGAP1, RAPGEF3, RARB, RARG,
RASA2, RASAL1, RASSF10, RASSF2, RAX, RB1, RBCK1, RBM12B, RBM25, RBX1, RCC1, RCOR1, RCOR3, REEP1, REG1A, REG3G, REPS2, RFT1, RFX6, RFX8, RGL3, RGS20, RGSL1, RHAG, RHBDD2,
RHBDL2, RHBDL3, RHOBTB2, RICTOR, RILPL2, RIMBP2, RIMS1, RIMS2, RIN2, RIOX2, RIPOR2, RIPPLY2, RLF, RMST, RNASEH1, RNASEL, RNF111, RNF112, RNF126, RNF144A, RNF168, RNF17, RNF181, RNF19A, RNF213,
RNF31, RNGTT, ROBO1, ROR1, ROR2, RPA3, RPAP3, RPF2, RPH3AL, RPL13A, RPL13P5, RPL17, RPL23, RPL31, RPP14, RPRD1B, RPS2P32, RPS3, RPS7, RPSAP9, RPUSD2, RRAGD, RRH, RRM1, RSAD2,
RSL24D1, RTP1, RTP3, RUFY1, RXFP2, S100A11, S100A7P3, S100A8, S100Z, SAMD9L, SAMHD1, SAMSN1, SAP130, SAP30L, SASS6, SATB1, SBK2, SCAF1, SCARNA20, SCARNA3, SCARNA7, SCFD2, SCG5, SCGB1D4, SCGB2A2,
SCGB2B2, SCGN, SCLY, SCNN1D, SCNN1G, SCOC, SCRN1, SDF4, SDHA, SDR39U1, SDS, SEC11A, SEMA3G, SEMA5B, SEPHS1, SERPINB4, SERPINB9, SERPINE2, SERPINE3, SESTD1, SETD5, SETX, SFMBT2, SFRP2, SFTA2,
SFTPB, SFXN2, SGIP1, SGSM2, SH2B3, SH3BGR, SH3BGRL2, SH3BGRL3, SH3KBP1, SHISAL2B, SHMT2, SIAH2, SIGLEC11, SIGLEC5, SIGLEC8, SIPA1L2, SIRT1, SIRT3, SIX4, SIX6, SKA2, SKIL, SLC11A2, SLC12A5, SLC13A3,
SLC15A2, SLC16A9, SLC17A4, SLC17A8, SLC24A1, SLC24A2, SLC25A20, SLC25A38, SLC25A39, SLC26A3, SLC2A11, SLC2A4RG, SLC30A8, SLC35A3, SLC35C1, SLC36A1, SLC38A3, SLC39A10, SLC43A1, SLC43A3, SLC44A3, SLC45A4, SLC47A2, SLC5A12, SLC5A7,
SLC5A9, SLC60A1, SLC6A12, SLC6A19, SLC6A20, SLC75A1, SLC7A4, SLC9A3, SLC9A8, SLC9A9, SLCO1A2, SLFN12, SLFNL1, SLIT1, SMARCA2, SMARCC2, SMC6, SMCP, SMPD1, SMPDL3B, SMS, SNAPC1, SNAPIN, SNAR-A8, SNED1,
SNF8, SNIP1, SNN, SNORA11, SNORA16B, SNORA22, SNORA3A, SNORA68, SNORA70F, SNORA72, SNORD11, SNORD113-6, SNORD115-11, SNORD115-26, SNORD115-34, SNORD115-45, SNORD116-9, SNORD12, SNORD124, SNORD31, SNORD70, SNORD72, SNORD81, SNORD91A, SNRNP40,
SNRPF, SNTN, SNX15, SNX19, SNX2, SNX21, SNX3, SOCS1, SOCS3, SORT1, SOS1, SOWAHB, SP110, SPA17, SPAG4, SPATA17, SPATA24, SPATA7, SPATS2L, SPDYE1, SPESP1, SPHAR, SPINT1, SPINT3, SPOCK3,
SPZ1, SRI, SRM, SRPRB, SRRM3, SRSF1, SRSF6, SSC4D, SSC5D, SSTR4, ST18, ST6GALNAC5, ST7-AS2, STAC3, STAG3L3, STAG3L4, STAR, STARD3NL, STAT1, STAT6, STBD1, STK17A, STON1, STRIP1, STT3A,
STX16, SUCLA2, SUGT1P1, SUGT1P3, SULF2, SULT1E1, SUMF1, SUMO1, SUN5, SUZ12, SYBU, SYCE2, SYDE2, SYF2, SYNGR2, SYNJ1, SYT7, TADA2B, TAF13, TAF2, TAF3, TAF4B, TAOK1, TAOK3, TARBP1,
TARS2, TAS1R2, TAS2R16, TAS2R43, TAS2R7, TAS2R9, TBC1D12, TBC1D2B, TBCB, TBK1, TBR1, TBX21, TBX3, TCAM1P, TCEA3, TCF23, TCF4, TCF7L2, TCTN2, TECPR1, TENT5A, TENT5B, TEX10, TEX14, TF,
TFDP3, TFIP11, TFR2, TGM1, TGM7, TH, THAP4, THAP9, THPO, THYN1, TIMD4, TIMELESS, TIMM10, TIMM13, TIMM17A, TLCD5, TLR6, TM4SF19, TM4SF20, TMC1, TMC3, TMCC2, TMED10P1, TMED5, TMED8,
TMEM109, TMEM121, TMEM131L, TMEM138, TMEM144, TMEM14C, TMEM154, TMEM167B, TMEM212, TMEM45B, TMEM51, TMEM59, TMEM61, TMEM72, TMEM80, TMIE, TMPRSS11BNL, TMPRSS4, TMPRSS5, TNFAIP3, TNFRSF6B, TNFRSF9, TNFSF10, TNFSF8, TNK2,
TNPO1, TNPO3, TNRC6C, TNS2, TOP2A, TOP2B, TOPBP1, TOX, TOX3, TPH1, TPRKB, TRAM1, TRAP1, TRIM25, TRIM26, TRIM28, TRIM53AP, TRIM61, TRIM62, TRIM68, TRIM71, TRIM8, TRIO, TRIP11, TRNT1,
TRPV6, TSC22D1, TSG101, TSGA13, TSHB, TSHZ1, TSNARE1, TSPAN1, TSPAN33, TTC36, TTC39A, TTL, TTLL11, TTLL4, TTPAL, TUBA8, TUSC3, TXNDC15, TXNRD1, TYRP1, UBA2, UBB, UBE2E1, UBE2Q2, UBE2T,
UBE3D, UBL3, UBL7, UBR5, UFD1, UGGT1, UGP2, UGT1A4, UGT1A7, UGT1A8, UGT2B11, UGT2B28, ULBP2, UPK1B, UPP1, UQCRHL, UQCRQ, USP28, USP32, USP5, VAMP4, VAV2, VCF2, VDAC3, VGF,
VGLL4, VN1R4, VNN3P, VPS13B, VPS26C, VPS29, VPS33A, VPS35, VPS53, VTI1B, WARS1, WBP4, WDR12, WDR24, WDR97, WFDC10B, WFDC13, WIZ, WNT10A, WNT3A, WNT6, WRN, WWC1, WWTR1, XKR5,
XRCC6, YEATS4, YES1, YIPF4, YIPF5, YOD1, YWHAZ, ZAR1, ZBED5, ZBTB24, ZBTB8A, ZBTB9, ZC2HC1A, ZC3H10, ZC3H4, ZCCHC10, ZCCHC3, ZCWPW1, ZDHHC21, ZDHHC24, ZFP36L2, ZFYVE9, ZMYM4, ZMYND8, ZNF112,
ZNF134, ZNF17, ZNF234, ZNF239, ZNF274, ZNF277, ZNF283, ZNF302, ZNF322P1, ZNF329, ZNF33A, ZNF341, ZNF347, ZNF383, ZNF385B, ZNF396, ZNF397, ZNF415, ZNF420, ZNF480, ZNF483, ZNF503, ZNF518B, ZNF524, ZNF551,
ZNF585A, ZNF592, ZNF600, ZNF606, ZNF607, ZNF610, ZNF620, ZNF622, ZNF662, ZNF678, ZNF763, ZNF767P, ZNF823, ZNF829, ZNF83, ZNF845, ZRANB2, ZSCAN20, ZSCAN23, ZSCAN30
